hsa-miR-3190
Homo sapiens, Harmonizome dataset TargetScan Predicted Conserved microRNA Targets

Link: http://www.targetscan.org/cgi-bin/targetscan/vert_70/targetscan.cgi?mirg=hsa-miR-3190
Set type: microRNA
Association: target gene-microRNA associations predicted using conserved miRNA seed sequences
Measurement: association by computational motif search

Genes (223):
SLAMF1, WWP1, LRIG1, ADGRA2, CCDC80, PCMT1, PDE1C, PANK2, SLC16A2, RAB2B, RBMX, TDRD1, AMMECR1, ZNF704, OXR1, SERPINB5, WNT7A, COL1A2, LPP, ANK3, CDH11, AMT, CBY1, MSR1, HECTD3,
CHD5, TMOD1, UMPS, NRN1, NREP, PLCB1, ZKSCAN1, NUP43, FCHSD2, NR2C1, GUSB, KPNA1, HPN, TRMT13, COLQ, BZW1, GSK3B, CISH, KIF1B, RNF144A, TIPARP, GARIN1A, PICALM, ARL6IP1, PACC1,
POGK, PDK3, GDAP1L1, STX6, PTPRJ, MTOR, ATCAY, HRH4, CDH8, SPON1, ST8SIA4, SRCIN1, DNAJB3P, ESRRG, KDM7A, SV2A, ARID4A, DLG4, ABL2, CKAP4, AQP4, AP3M1, KMT5A, ZSCAN22, ZHX3,
ATAT1, MAP1B, PDE7A, APLP2, SPTB, ARFIP2, EOMES, WNK1, MAFF, PEG10, MICOS10, PEDS1-UBE2V1, UBE2V1, FBXO46, COXFA4L2, ERLIN1, ARPP19, MTF1, CAMTA1, NAMPT, GDF11, ASXL1, GMEB1, CDC14B, PTPRB,
OLFML2A, HSPA8, GNS, PCDH9, ARAF, C2, CALML4, AFF4, CLTC, RAB5B, CAMKK2, KDM5A, ZYG11B, USF3, MARK2, MPHOSPH8, NLGN2, SEC62, SINHCAF, HNRNPU, OTUD5, TMSB4XP8, ZNF24, TMSB4X, PAIP2,
PHOX2B, SS18, MYCT1, TENM1, LANCL3, PPP1R2, TANC2, CEP44, ATP6V0D2, MEIS2, SCD5, SCN8A, SERTAD3, ARHGEF3, KCNQ3, BCLAF3, C12orf42, LIMD1, ERCC6L2, PLAGL1, CREBRF, FOXN3, MEIS1, HEXA, BAZ2A,
HNF1B, SPTLC2, ADAMTS5, RNF166, SACM1L, CPA4, RPS6KB1, CACNB1, STIM2, NPAS3, SIPA1L2, FAM110B, MAZ, MMD, CUX1, USP22, RAB6B, FOXA1, SNAP25, ARID1B, BTG1, GATAD2B, SEC63, PRP4K, PTPRU,
CCER1, TCF12, ALCAM, ATXN1, PHF24, BSN, PHLDB1, RALGAPB, SLC25A1, RNF150, SCML4, NCDN, HIPK2, RBMS3, CTNND2, FAM120C, NAA15, ZBTB21, HYCC2, CCM2L, ABHD2, ZNF516, FUT9, ZDHHC3, FBXO33,
SEMA6A, NF1, AMOT, CCNT2, SLC31A1, ST6GAL1, CALU, TNFSF15, THRB, BCL9L, OPCML, CAPRIN1, MBNL3, SSR1, LRRC14, SETBP1, SLC7A2, ZDHHC9, IGF1R, SHISA6, FBXO32, SNTB2, AAK1
